myotonic dystrophy type 2
Saccharomyces cerevisiae S288C, Alliance of Genome Resources disease annotations

A myotonic disease that is characterized by myotonia and progressive, proximal muscle wasting and weakness affecting the skeletal and smooth muscles of the neck, shoulders, elbows and hips and has material basis in the autosomal dominant inheritance of the CNBP (ZNF9) gene containing an expansion of a CCTG repeat in intron one.

Identifier: DOID:0050759
Synonyms: proximal myotonic dystrophy; proximal myotonic myopathy; Ricker disease; Ricker syndrome
Parent terms: is a myotonic disease
Evidence codes: IEA electronic annotation; ISS sequence or structural similarity

Associated genes (1):
- GIS2 (mRNA-binding translational activator GIS2): implicated, ISS based on CNBP (Hsa) PMID:21232131 | implicated via orthology, IEA based on CNBP (Dme), CNBP (Hsa)
